Compound: FLINDOKALNER
Species: Homo sapiens
Database: Probes & Drugs

Targets (5):
- KCNMA1 (potassium calcium-activated channel subfamily M alpha 1): opener, activator; biochemical pActivity 6.5; cellular pActivity 6.46; drug target
- KCNQ2 (potassium voltage-gated channel subfamily Q member 2): activator; biochemical pActivity 5.0
- KCNQ3 (potassium voltage-gated channel subfamily Q member 3): biochemical pActivity 5.62
- KCNQ4 (potassium voltage-gated channel subfamily Q member 4): activator; biochemical pActivity 5.0
- KCNQ5 (potassium voltage-gated channel subfamily Q member 5): activator; biochemical pActivity 5.6; drug target
